# response to follicle-stimulating hormone (GO:0032354)

Organism: Homo sapiens
Source: miEAA, GO Annotations indirect mature

microRNAs (67):
- hsa-let-7a-5p
- hsa-let-7b-5p
- hsa-let-7c-5p
- hsa-let-7d-5p
- hsa-let-7e-5p
- hsa-let-7f-5p
- hsa-let-7g-5p
- hsa-let-7i-5p
- hsa-miR-101-3p
- hsa-miR-103a-3p
- hsa-miR-107
- hsa-miR-1238-3p
- hsa-miR-128-3p
- hsa-miR-130b-5p
- hsa-miR-136-3p
- hsa-miR-144-3p
- hsa-miR-15a-5p
- hsa-miR-15b-5p
- hsa-miR-16-5p
- hsa-miR-181a-5p
- hsa-miR-186-5p
- hsa-miR-193b-3p
- hsa-miR-195-5p
- hsa-miR-196a-5p
- hsa-miR-196b-5p
- hsa-miR-202-3p
- hsa-miR-21-5p
- hsa-miR-216a-3p
- hsa-miR-218-5p
- hsa-miR-27a-3p
- hsa-miR-27b-3p
- hsa-miR-3183
- hsa-miR-330-3p
- hsa-miR-3681-3p
- hsa-miR-369-5p
- hsa-miR-3690
- hsa-miR-382-3p
- hsa-miR-424-5p
- hsa-miR-4310
- hsa-miR-4458
- hsa-miR-4500
- hsa-miR-4638-3p
- hsa-miR-4723-3p
- hsa-miR-4753-3p
- hsa-miR-497-5p
- hsa-miR-513a-5p
- hsa-miR-541-5p
- hsa-miR-548ae-3p
- hsa-miR-548ah-3p
- hsa-miR-548aj-3p
- hsa-miR-548am-3p
- hsa-miR-548aq-3p
- hsa-miR-548j-3p
- hsa-miR-548x-3p
- hsa-miR-582-5p
- hsa-miR-670-3p
- hsa-miR-6715a-3p
- hsa-miR-6769b-3p
- hsa-miR-6780a-3p
- hsa-miR-6817-3p
- hsa-miR-6838-5p
- hsa-miR-6873-3p
- hsa-miR-6881-3p
- hsa-miR-7110-3p
- hsa-miR-7111-3p
- hsa-miR-7157-5p
- hsa-miR-98-5p
